# ZNF549 (zinc finger protein 549)

Organism: Homo sapiens
Source: TransmiR v3, ChIP-seq

Level 1: binding at a predicted promoter (5):
hsa-mir-12136, hsa-mir-3692, hsa-mir-4793, hsa-mir-609, hsa-mir-7-3

Level 2: binding at a promoter supported by high-throughput data (3):
- hsa-mir-5001
- hsa-mir-4485
- hsa-mir-4756
